Organism: Arabidopsis thaliana
Source: Gene Ontology annotations
Aspect: molecular function
Evidence codes: IBA biological aspect of ancestor; IDA direct assay; ISS sequence or structural similarity

Genes annotated directly (2):
- AT2G16005 (MD-2-related lipid recognition domain-containing protein): enables, IDA PMID:27044028
- FT (PEBP (phosphatidylethanolamine-binding protein) family protein): enables, ISS PMID:10583961

Genes annotated directly: enables, IBA (9):
ATG8G, ATG8C, APG8H, APG8A, ATG8E, ATG8F, ATG8H, ATG8D, ATG8B

GO term: phosphatidylethanolamine binding
Binding to a phosphatidylethanolamine, a class of glycerophospholipids in which a phosphatidyl group is esterified to the hydroxyl group of ethanolamine.
Identifier: GO:0008429
Parent terms: is a phospholipid binding
